Cell type: B cells naive
Species: Mus musculus
Database: PanglaoDB
Organ: Immune system
Germ layer: Mesoderm

Canonical markers (53):
- Bend5 (BEN domain containing 5)
- Bcl7a (B cell CLL/lymphoma 7A)
- Stag3 (STAG3 cohesin complex component)
- Cd52 (CD52 antigen)
- Bach2 (BTB and CNC homology, basic leucine zipper transcription factor 2)
- Mical3 (microtubule associated monooxygenase, calponin and LIM domain containing 3)
- Foxp1 (forkhead box P1)
- Cd19 (CD19 antigen)
- Cd69 (CD69 antigen)
- Ptprcap (protein tyrosine phosphatase receptor type C polypeptide-associated protein)
- Fcgr2b (Fc receptor, IgG, low affinity IIb)
- Ralgps2 (Ral GEF with PH domain and SH3 binding motif 2)
- Cr2 (complement receptor 2)
- Hhex (hematopoietically expressed homeobox)
- Ugt1a8 (UDP glucuronosyltransferase 1 family, polypeptide A8)
- Slc12a1 (solute carrier family 12, member 1)
- Cd79a (CD79A antigen (immunoglobulin-associated alpha))
- Cd74 (CD74 antigen (invariant polypeptide of major histocompatibility complex, class II antigen-associated))
- Irf8 (interferon regulatory factor 8)
- Cd37 (CD37 antigen)
- Ms4a1 (membrane-spanning 4-domains, subfamily A, member 1)
- Cd79b (CD79B antigen)
- Blk (Blk proto-oncogene, Src family tyrosine kinase)
- Pnoc (prepronociceptin)
- Ltb (lymphotoxin B)
- Bank1 (B cell scaffold protein with ankyrin repeats 1)
- Cxcr5 (C-X-C motif chemokine receptor 5)
- Igkc (immunoglobulin kappa constant)
- Nmbr (neuromedin B receptor)
- Ighd (immunoglobulin heavy constant delta)
- Mitf (melanogenesis associated transcription factor)
- Ly86 (lymphocyte antigen 86)
- Cd72 (CD72 antigen)
- Birc3 (baculoviral IAP repeat-containing 3)
- P2ry14 (purinergic receptor P2Y, G-protein coupled, 14)
- Adam28 (a disintegrin and metallopeptidase domain 28)
- Tnfrsf13c (tumor necrosis factor receptor superfamily, member 13c)
- Mep1a (meprin 1 alpha)
- Abcb4 (ATP-binding cassette, sub-family B member 4)
- Ighm (immunoglobulin heavy constant mu)
- Stap1 (signal transducing adaptor family member 1)
- Cd22 (CD22 antigen)
- Tnfsf8 (tumor necrosis factor (ligand) superfamily, member 8)
- Sik1 (salt inducible kinase 1)
- Braf (B-Raf proto-oncogene, serine/threonine kinase)
- P2rx5 (purinergic receptor P2X, ligand-gated ion channel, 5)
- Spib (Spi-B transcription factor (Spi-1/PU.1 related))
- Rasgrp2 (RAS, guanyl releasing protein 2)
- Eaf2 (ELL associated factor 2)
- Vpreb3 (V-set pre-B cell surrogate light chain 3)
- Sell (selectin, lymphocyte)
- Frk (fyn-related kinase)
- Cd180 (CD180 antigen)

Other markers (3):
Cd2, Il2ra, Mme
